Organism: Drosophila melanogaster
Source: FlyBase gene groups

Members (42):
- Brr2 (Brr2 U5 snRNP complex subunit)
- CG10333 (uncharacterized protein)
- CG10418 (uncharacterized protein)
- CG17266 (uncharacterized protein)
- CG17768 (uncharacterized protein)
- CG2021 (uncharacterized protein)
- CG3436 (uncharacterized protein)
- CG4849 (uncharacterized protein)
- CG6610 (uncharacterized protein)
- CG6686 (uncharacterized protein)
- CG9344 (uncharacterized protein)
- Dim1 (Dim1)
- hoip (hoi-polloi)
- holn1 (hole-in-one)
- LSm3 (Like Sm 3)
- LSm7 (Like Sm 7)
- Prp3 (Precursor RNA processing 3)
- Prp31 (Pre-mRNA processing factor 31)
- Prp6 (pre-mRNA processing factor 6)
- Prp8 (pre-mRNA processing factor 8)
- SmB
- SmD1
- SmD2
- SmD3
- SmE
- SmF
- snRNA:U4:25F (small nuclear RNA U4 at 25F)
- snRNA:U4:38AB (small nuclear RNA U4 at 38AB)
- snRNA:U4:39B (small nuclear RNA U4 at 39B)
- snRNA:U5:14B (small nuclear RNA U5 at 14B)
- snRNA:U5:23D (small nuclear RNA U5 at 23D)
- snRNA:U5:34A (small nuclear RNA U5 at 34A)
- snRNA:U5:35D (small nuclear RNA U5 at 35D)
- snRNA:U5:38ABa (small nuclear RNA U5 at 38AB a)
- snRNA:U5:38ABb (small nuclear RNA U5 at 38AB b)
- snRNA:U5:63BC (small nuclear RNA U5 at 63BC)
- snRNA:U6:96Aa (small nuclear RNA U6 at 96A a)
- snRNA:U6:96Ab (small nuclear RNA U6 at 96A b)
- snRNA:U6:96Ac (small nuclear RNA U6 at 96A c)
- SNRPG
- U4-U6-60K (U4-U6 small nuclear riboprotein factor 60K)
- Usp39 (Ubiquitin specific protease 39)

Gene group: U4-u6-u5 small nuclear ribonucleoprotein particle (U4-U6-U5)
Identifier: FBgg0000525
Parent terms: subgroup of Spliceosomal small nuclear ribonucleoprotein particles (SNRNP)
